GO term: regulation of smooth muscle cell differentiation
Species: Mus musculus
Database: Gene Ontology annotations
Description: Any process that modulates the frequency, rate or extent of smooth muscle cell differentiation.
Identifier: GO:0051150
Parent terms: is a regulation of muscle cell differentiation
Regulates: regulates smooth muscle cell differentiation
Child terms with annotated genes: negative regulation of smooth muscle cell differentiation (18); positive regulation of smooth muscle cell differentiation (18); regulation of vascular associated smooth muscle cell differentiation (14); regulation of ureter smooth muscle cell differentiation (1); regulation of kidney smooth muscle cell differentiation (1)
Aspect: biological process
Evidence codes: IDA direct assay; IGI genetic interaction; IMP mutant phenotype; ISO sequence orthology

Genes annotated directly (4):
- Bmp4 (bone morphogenetic protein 4): acts upstream of or within, IDA (regulates smooth muscle cell differentiation) PMID:17881493; IGI with Foxf1 (regulates smooth muscle cell differentiation) PMID:17881493
- Fgfr2 (fibroblast growth factor receptor 2): acts upstream of or within, IMP PMID:16989802
- Myocd (myocardin): involved in, ISO
- Zeb1 (zinc finger E-box binding homeobox 1): acts upstream of or within, IMP PMID:16824956

Further genes annotated to more specific terms (34):
Nfatc1 Tshz3 Notch1 Tgfb1 Foxo4 Shh Sod2 Eng Kit Prdm6 Notch4 Tmsb4x Gper1 Smarcd3 Med28 Sirt1 Cth Dnmt1 Ankrd17 Ereg Hey1 Hey2 Notch2 Nfatc2 Pdcd4
Rcan1 Rbpms2 Fgf9 Olfm2 Mecp2 Nfatc3 Efemp2 Pdgfb Pias1
